Organism: Homo sapiens
Source: Harmonizome dataset GO Biological Process Annotations 2015
Set type: biological process

Genes (550):
RAP1A ATP7A LRRK1 PTHLH CAPZA3 HDAC10 FERD3L PTPRC MAF POPDC2 TDRD1 NBEAL2 HTT MYOD1 KMT2D PITX2 PTPN6 ZGLP1 ID2 AKAP9 NEUROD2 TH TFAP2A SLC11A2 EZR
PDE6C TFAP2C SLC9A4 GDF9 HES1 KDM1A KIT GALNTL5 STRA8 AXIN1 NAGLU FOXP1 HAPLN2 TOPORS SFRP2 MEI1 SOHLH1 ERCC1 SRF TP63 EIF2B1 HOXD10 TTN DMTN ATP8A2
SMO TMTC3 EPHA2 NECTIN2 COL11A1 CYP26A1 FANCG MYRF HDAC11 GDF5 FHL2 IQGAP1 SOX3 GNGT1 PPT1 LMX1B BFSP1 QKI PRKCI ATM BMP10 RAPGEF2 SDC1 MYOG ARID4A
NCKAP1L ATG7 EN2 SFN EIF2AK3 NANOS3 CACNA2D2 ASCL1 WFIKKN1 BCL2 GBA2 GRXCR1 GLI2 OLFM3 SMYD3 TULP1 RAB13 ZP3 GDF2 MAEA DHH GDF11 CCM2 ACVR1 TIAL1
ATP8B1 GDF15 NKX3-2 HSD17B4 PAQR8 PAX6 EN1 TJP1 PTH1R INSM1 FOXE3 THY1 SOD2 CELF4 ATF5 SMAD3 MARVELD2 DGKG HTRA2 CHRNB1 FOXC1 ACHE FGFR2 PICK1 GDF3
MXRA8 BMP5 TCF7L2 GHRHR ISL2 BMP4 ATAT1 PAQR5 MARF1 GDF7 FSCN2 DNER SPAG6 SHROOM3 MAGI2 WNT5A RHAG RPGRIP1 AFF4 INHBC POU4F1 CIB1 GDF10 GSTM3 EIF2B4
TGFB2 TP73 ZNF385A WFIKKN2 FLI1 SIX5 IGF1 SNAI2 ADM ICAM1 DZIP1 ANK1 INHBA ROS1 TJP2 CELF1 SPEG GFAP ADAD1 TCAP NFATC4 CCDC66 GDF1 ACTA1 KLF5
HCN1 HYDIN PHGDH DPY19L2 NTRK2 PHOX2B LEFTY1 TMOD3 ANGPT2 MYL2 MTMR2 LYN ASPM PLP1 IL25 BMPR2 PBX3 MEN1 PRDM14 DMRT1 CEP290 RARG WNK1 MLH1 BFSP2
LIMD1 TENM4 P2RX2 OGDH COL27A1 NEXN TCF3 REC8 MED12 E2F4 SPDEF SLC4A5 ESR1 NKX2-2 RP1 GPX1 SGCZ TRIP13 MEI4 ACSL6 CD9 TAL1 BMPR1A GATA2 CXADR
HEXB FNDC3A RAB1B MAP2 ZFPM1 MSI2 RAB1A DCT NEUROD4 HSF4 JMJD6 EPHA5 HDAC5 BMP8B DNASE1L2 GABRB3 BPNT2 SOX1 CYB5R4 BTG2 NPHS2 C1GALT1 FANCC ONECUT1 BMP6
MSTN TNP1 CHSY1 INHBB HORMAD1 RAP1B HS6ST1 SLIRP SKI UCHL1 VEGFA ROBO2 TAF4B ATG5 GABRB2 HDAC2 SGCG AKT1 MED1 BMP3 MYO7A FGFR3 ALDH1A2 MEGF10 IFT74
SRC BMP15 XIRP1 NUP210L NME5 WNT7A RYR1 CDC42 TMC1 FOXA2 AGT PPP3CA F2RL1 PDE4D CAV2 CCNB1IP1 INHA WASF3 STK11 CDK6 MYH11 SPANXB1 CDH1 TBX3 JAG1
EIF2B5 DND1 JAM3 NFATC3 VIM PPP1R16B RNF8 HES5 CXCL12 SATB2 VEZF1 MOV10L1 RNF17 RDH13 LRTOMT NF1 SHH SLC8A1 PRSS42P SALL3 F11R CTF1 STRBP DDIAS CTNNB1
GABRA5 LRP5 RAPGEF1 ZNF488 PSEN1 LIF MKKS BPGM DMD SHOX2 PLXNA3 DMC1 BAX MEF2C SOX15 MSH2 ZFP42 NEUROG2 ATRX WT1 NPY ETV1 CLEC5A JUND KASH5
PODXL LIN28A DIAPH2 STAC3 NRG1 GNAQ NKX2-5 FMN2 DICER1 RAPGEF3 POU1F1 ONECUT2 PITX3 RDX INSL6 MSN FSCN3 CCNB1 SERPINH1 YBX2 MYH10 RUNX1 SOX8 HDAC4 RAN
NR2E3 FOXC2 EDN1 FIGLA BECN1 PLD6 MEIS1 MFSD2A SIDT2 TDRD5 PDPK1 CRB1 FRS2 LEFTY2 CHST11 YIPF6 CNGA3 GJC1 RAMP2 PTCHD3 B4GALT1 PDGFB DDX25 PDE2A POU3F2
MYADM ITGAM RPS6 TRAF6 SMAD5 RDH10 PTPN11 MTOR RUNX2 SPO11 LMNA SULF1 OSR1 XBP1 ABI1 PAFAH1B1 TSSK2 MT3 BCL11B GDF6 DAZL FGF8 NRL HEY2 ALK
WNT4 HOMER1 HEYL IHH WNT5B WASF2 EIF2B3 HEY1 UQCRQ KDF1 LHX8 FLNC RUNX3 SOX18 ODF2 HOXA2 MAML1 ARID4B ARID5B LAMB2 TDRD6 PTCD2 ARL3 CABP4 PDILT
BCL2L1 GATA1 PRDM1 MYO1E BMPR1B LRRC10 RAP2C HOXD9 PIP4K2A RARB NR2F6 LAMC3 GSN MYH6 RAP2B ANXA2 GAK RPGR GNAT1 NOBOX ZMYND15 BCL6 GNAT2 ALX1 KEL
CACNB4 PANK2 LINGO1 HAND2 TDRD7 PIWIL2 SLC4A7 OCA2 ACTA2 LEF1 WNT7B SMARCA4 EDNRA BGLAP ING2 CYP26C1 GBX2 BMP8A PACRG RAPGEF6 IRF6 NKX2-6 CDK1 TSPAN2 MSX2
MYORG SOX4 NOTCH1 CDK5 XK DRD1 RPS6KB1 TRPM1 LEP HPRT1 RARA CNTF HOOK1 BIN3 WNT10B DEAF1 SOX6 MPIG6B SETD2 FZD2 FOXJ1 SGCD TSSK1B AFG3L2 CAV3
INHBE MIA3 HSPA2 ZBTB18 FGF18 CXCR4 PAQR7 POPDC1 TIGAR SOX11 SOX9 DDX20 NTRK1 FGFR1 AFDN BBS4 FIG4 NPHS1 CEP57 CACNA1S PIWIL1 KLHL10 EIF2B2 SGCB SULF2

Set: cell development
The process whose specific outcome is the progression of the cell over time, from its formation to the mature structure. Cell development does not include the steps involved in committing a cell to a specific fate. (Gene Ontology, GO_0048468)
Link: http://amigo.geneontology.org/amigo/term/GO:0048468
